Relations of Homo sapiens FLNB in MSigDB transcription factor motif sets, through Pathway Commons

FLNB has its expression controlled by ETS2; TCF3; ZEB1.